Organism: Canis lupus familiaris
Source: Gene Ontology annotations
Aspect: biological process
Further genes annotated only to more specific terms: 534
Evidence codes: IEA electronic annotation

Genes annotated directly: involved in, IEA (27):
- A0A8I3PEN8
- ACTR5 (actin related protein 5)
- DMC1 (DNA meiotic recombinase 1)
- DNASE1L2 (deoxyribonuclease 1 like 2)
- DNASE2 (deoxyribonuclease 2, lysosomal)
- DNASE2B (deoxyribonuclease 2 beta)
- DNTT (DNA nucleotidylexotransferase)
- EXOSC3 (exosome component 3)
- EXOSC6 (exosome component 6)
- HMGB1 (high mobility group box 1)
- HMGB3 (high mobility group box 3)
- INO80 (INO80 complex ATPase subunit)
- NYNRIN (NYN domain and retroviral integrase containing)
- POLB (DNA polymerase beta)
- POLE (DNA polymerase epsilon, catalytic subunit)
- POLE2 (DNA polymerase epsilon 2, accessory subunit)
- POLG (DNA polymerase gamma, catalytic subunit)
- POLI (DNA polymerase iota)
- POLM (DNA polymerase mu)
- RAD51 (RAD51 recombinase)
- REV3L (REV3 like, DNA directed polymerase zeta catalytic subunit)
- RNF168 (ring finger protein 168)
- SPO11 (SPO11 initiator of meiotic double strand breaks)
- TOP2A (DNA topoisomerase II alpha)
- TOP2B (DNA topoisomerase II beta)
- TREX1 (three prime repair exonuclease 1)
- WRN (WRN RecQ like helicase)

GO term: DNA metabolic process
Any cellular metabolic process involving deoxyribonucleic acid. This is one of the two main types of nucleic acid, consisting of a long, unbranched macromolecule formed from one, or more commonly, two, strands of linked deoxyribonucleotides.
Identifier: GO:0006259
Synonyms: cellular DNA metabolism; DNA metabolism
Parent terms: is a nucleic acid metabolic process
Child terms with annotated genes: telomere maintenance (63); DNA double-strand break processing (16); formation of extrachromosomal circular DNA (3); DNA replication (160); DNA topological change (6); DNA replication initiation (20); DNA replication termination (1); DNA repair (338); base-excision repair, AP site formation (5); base-excision repair, gap-filling (2); nucleotide-excision repair, DNA gap filling (4); DNA damage tolerance (35); DNA modification (7); DNA catabolic process (19); DNA recombination (173); DNA integration (5); DNA strand elongation (19); mitochondrial DNA metabolic process (14); DNA replication, Okazaki fragment processing (2); meiotic DNA double-strand break formation (6); DNA strand invasion (5); DNA protection (6); maintenance of DNA repeat elements (5); DNA-templated DNA replication maintenance of fidelity (46); resolution of DNA recombination intermediates (6); DNA biosynthetic process (104); G-quadruplex DNA formation (1); DNA strand resection involved in replication fork processing (5); chromosomal 5-methylcytosine DNA demethylation pathway (3)
